calcium:sodium antiporter activity involved in regulation of cardiac muscle cell membrane potential
Mus musculus, Gene Ontology annotations

Enables the transfer of a solute or solutes from one side of a membrane to the other according to the reaction: Ca2+(in) + Na+(out) = Ca2+(out) + Na+(in), which contributes to regulating the membrane potential of a cardiac muscle cell.

Identifier: GO:0086038
Parent terms: is a calcium:sodium antiporter activity
Aspect: molecular function
Evidence codes: IMP mutant phenotype

Genes annotated directly (1):
- Slc8b1 (solute carrier family 8 (sodium/lithium/calcium exchanger), member B1): enables, IMP PMID:24067497; IMP PMID:28445457
